Organism: Homo sapiens
Source: miEAA, KEGG mature (part 1 of 2)

microRNAs (1810):
hsa-miR-548h-5p, hsa-miR-2117, hsa-miR-1273h-5p, hsa-miR-4653-3p, hsa-miR-6783-3p, hsa-miR-30b-3p, hsa-miR-340-5p, hsa-miR-513c-3p, hsa-miR-558, hsa-miR-1911-5p, hsa-miR-19b-3p, hsa-miR-7844-5p, hsa-miR-3126-3p, hsa-miR-6808-3p, hsa-miR-4716-3p, hsa-miR-557, hsa-miR-942-5p, hsa-miR-6079, hsa-miR-585-3p, hsa-miR-613, hsa-miR-6739-5p, hsa-let-7g-3p, hsa-miR-4687-5p, hsa-miR-504-3p, hsa-miR-7977,
hsa-miR-199b-3p, hsa-miR-6809-3p, hsa-miR-4739, hsa-miR-7111-5p, hsa-miR-3691-5p, hsa-miR-8062, hsa-miR-4483, hsa-miR-1199-3p, hsa-miR-3934-3p, hsa-miR-1276, hsa-miR-6796-5p, hsa-miR-6884-3p, hsa-miR-6085, hsa-miR-5009-3p, hsa-miR-655-5p, hsa-miR-3665, hsa-miR-891a-3p, hsa-miR-652-5p, hsa-miR-136-3p, hsa-miR-3134, hsa-miR-4711-5p, hsa-miR-2110, hsa-miR-6801-5p, hsa-miR-6870-5p, hsa-miR-548az-3p,
hsa-miR-4273, hsa-miR-302f, hsa-miR-4753-3p, hsa-miR-6846-3p, hsa-miR-3944-5p, hsa-miR-125b-1-3p, hsa-miR-548ae-5p, hsa-miR-4301, hsa-miR-7110-5p, hsa-miR-6823-5p, hsa-miR-1233-3p, hsa-miR-578, hsa-miR-6124, hsa-miR-7157-5p, hsa-miR-429, hsa-miR-548d-5p, hsa-miR-302a-5p, hsa-miR-3649, hsa-miR-204-3p, hsa-miR-588, hsa-miR-3672, hsa-miR-3678-3p, hsa-miR-6824-3p, hsa-miR-3927-3p, hsa-miR-15b-5p,
hsa-miR-3658, hsa-miR-3155b, hsa-miR-20b-5p, hsa-miR-6836-3p, hsa-miR-628-3p, hsa-miR-6838-3p, hsa-miR-6724-5p, hsa-miR-3921, hsa-miR-6770-5p, hsa-miR-631, hsa-miR-4768-5p, hsa-miR-6804-5p, hsa-miR-1256, hsa-miR-4663, hsa-miR-548f-5p, hsa-miR-548bb-3p, hsa-miR-548o-5p, hsa-miR-6770-3p, hsa-miR-6878-3p, hsa-miR-378g, hsa-miR-6774-5p, hsa-miR-1205, hsa-miR-573, hsa-miR-21-3p, hsa-miR-5583-3p,
hsa-miR-495-5p, hsa-miR-200c-3p, hsa-miR-4710, hsa-miR-5189-3p, hsa-miR-129-5p, hsa-miR-1197, hsa-miR-7151-3p, hsa-miR-937-5p, hsa-miR-6877-5p, hsa-miR-5700, hsa-miR-8069, hsa-miR-6881-3p, hsa-miR-106b-3p, hsa-miR-1228-3p, hsa-miR-4635, hsa-miR-4724-5p, hsa-miR-3194-3p, hsa-miR-4480, hsa-miR-5002-3p, hsa-miR-128-3p, hsa-let-7f-5p, hsa-miR-5572, hsa-miR-6816-3p, hsa-miR-572, hsa-miR-548ay-5p,
hsa-miR-5195-5p, hsa-miR-130b-3p, hsa-miR-6129, hsa-miR-4712-5p, hsa-miR-744-3p, hsa-miR-924, hsa-miR-3691-3p, hsa-miR-4464, hsa-miR-6865-5p, hsa-miR-126-3p, hsa-miR-518b, hsa-miR-6867-5p, hsa-miR-455-3p, hsa-miR-455-5p, hsa-miR-6818-3p, hsa-miR-676-5p, hsa-miR-6780b-5p, hsa-miR-5682, hsa-miR-153-3p, hsa-miR-450a-2-3p, hsa-miR-412-3p, hsa-miR-485-5p, hsa-miR-6833-3p, hsa-miR-6889-5p, hsa-miR-548ah-3p,
hsa-miR-3150a-3p, hsa-miR-6803-5p, hsa-miR-4670-3p, hsa-miR-3194-5p, hsa-miR-3612, hsa-miR-7850-5p, hsa-miR-6780a-3p, hsa-miR-125a-3p, hsa-miR-297, hsa-miR-3138, hsa-miR-5685, hsa-miR-7109-5p, hsa-miR-301a-3p, hsa-miR-3166, hsa-miR-4731-5p, hsa-miR-29b-1-5p, hsa-miR-4732-5p, hsa-miR-574-5p, hsa-miR-140-5p, hsa-miR-3192-5p, hsa-miR-4287, hsa-miR-4261, hsa-miR-6765-5p, hsa-miR-8084, hsa-miR-5692a,
hsa-miR-3126-5p, hsa-miR-612, hsa-miR-383-3p, hsa-miR-145-5p, hsa-miR-22-3p, hsa-miR-4257, hsa-miR-4306, hsa-miR-221-5p, hsa-miR-4771, hsa-miR-519b-5p, hsa-miR-6749-3p, hsa-miR-653-5p, hsa-miR-7158-5p, hsa-miR-4676-3p, hsa-miR-335-5p, hsa-miR-6081, hsa-miR-4488, hsa-miR-4765, hsa-miR-7159-3p, hsa-miR-6813-5p, hsa-miR-1298-5p, hsa-miR-5695, hsa-miR-5584-5p, hsa-miR-1287-5p, hsa-miR-6760-5p,
hsa-miR-4487, hsa-miR-486-5p, hsa-miR-1301-5p, hsa-miR-6859-5p, hsa-miR-20a-5p, hsa-miR-302e, hsa-miR-875-3p, hsa-miR-3143, hsa-miR-659-5p, hsa-miR-6873-3p, hsa-miR-2113, hsa-miR-6758-5p, hsa-miR-3065-5p, hsa-miR-3614-5p, hsa-miR-3929, hsa-miR-4757-5p, hsa-miR-6089, hsa-miR-664b-3p, hsa-miR-4267, hsa-miR-4265, hsa-miR-6838-5p, hsa-miR-26a-1-3p, hsa-miR-548ai, hsa-miR-4738-3p, hsa-miR-3616-3p,
hsa-miR-3149, hsa-miR-550b-2-5p, hsa-miR-450b-3p, hsa-miR-1587, hsa-miR-431-3p, hsa-miR-675-3p, hsa-miR-6793-3p, hsa-miR-451a, hsa-miR-183-5p, hsa-miR-520a-5p, hsa-miR-3180-3p, hsa-miR-3161, hsa-miR-1264, hsa-miR-3157-5p, hsa-miR-548ba, hsa-miR-433-3p, hsa-miR-4707-3p, hsa-miR-6832-5p, hsa-miR-3681-5p, hsa-miR-586, hsa-miR-3173-3p, hsa-miR-25-3p, hsa-miR-758-3p, hsa-miR-138-5p, hsa-miR-32-3p,
hsa-miR-548l, hsa-miR-6748-3p, hsa-miR-3200-5p, hsa-miR-1202, hsa-miR-4307, hsa-miR-1260b, hsa-miR-4251, hsa-miR-5581-5p, hsa-miR-6727-5p, hsa-miR-490-5p, hsa-miR-6829-3p, hsa-miR-548ac, hsa-miR-3196, hsa-miR-2392, hsa-miR-126-5p, hsa-miR-513a-3p, hsa-miR-95-5p, hsa-miR-101-3p, hsa-miR-4530, hsa-miR-7112-3p, hsa-miR-483-3p, hsa-miR-1268a, hsa-miR-520c-5p, hsa-miR-4682, hsa-miR-193b-5p,
hsa-miR-3157-3p, hsa-miR-1976, hsa-miR-6786-3p, hsa-miR-146a-3p, hsa-miR-2467-5p, hsa-miR-6502-3p, hsa-miR-6501-3p, hsa-miR-146a-5p, hsa-miR-1297, hsa-miR-3120-5p, hsa-miR-605-5p, hsa-miR-1303, hsa-miR-4756-3p, hsa-miR-4423-5p, hsa-miR-6833-5p, hsa-miR-4761-3p, hsa-miR-5187-5p, hsa-miR-4668-3p, hsa-miR-4497, hsa-miR-6788-5p, hsa-miR-6761-5p, hsa-miR-6880-5p, hsa-miR-194-3p, hsa-miR-548e-3p, hsa-miR-323a-5p,
hsa-miR-2054, hsa-miR-4252, hsa-miR-4701-3p, hsa-miR-148a-3p, hsa-miR-761, hsa-miR-4502, hsa-miR-373-3p, hsa-miR-3141, hsa-miR-559, hsa-miR-92b-3p, hsa-miR-2115-3p, hsa-miR-525-5p, hsa-miR-1909-3p, hsa-miR-1299, hsa-miR-3689a-3p, hsa-miR-454-5p, hsa-miR-5703, hsa-miR-2276-5p, hsa-miR-4666a-3p, hsa-miR-6810-5p, hsa-miR-452-5p, hsa-miR-6873-5p, hsa-miR-6742-3p, hsa-miR-24-3p, hsa-miR-507,
hsa-miR-3189-3p, hsa-miR-190a-5p, hsa-miR-4752, hsa-miR-493-3p, hsa-miR-190a-3p, hsa-miR-6868-5p, hsa-miR-92a-1-5p, hsa-miR-1244, hsa-miR-5696, hsa-miR-4514, hsa-miR-345-3p, hsa-miR-4508, hsa-miR-4433b-5p, hsa-miR-4691-5p, hsa-miR-548at-5p, hsa-miR-5585-3p, hsa-miR-6845-5p, hsa-miR-1247-5p, hsa-miR-648, hsa-miR-6828-5p, hsa-miR-487b-5p, hsa-miR-3667-5p, hsa-miR-492, hsa-miR-6816-5p, hsa-miR-4474-3p,
hsa-miR-6504-3p, hsa-miR-548ae-3p, hsa-miR-4281, hsa-miR-5692c, hsa-miR-27b-5p, hsa-miR-4764-3p, hsa-miR-1269b, hsa-miR-373-5p, hsa-miR-450a-1-3p, hsa-miR-30c-5p, hsa-miR-548g-5p, hsa-miR-4533, hsa-miR-1245a, hsa-miR-6738-3p, hsa-miR-6820-5p, hsa-miR-4639-3p, hsa-miR-132-3p, hsa-miR-320d, hsa-miR-223-5p, hsa-miR-518f-5p, hsa-let-7a-5p, hsa-miR-29c-5p, hsa-miR-615-3p, hsa-miR-4296, hsa-miR-128-2-5p,
hsa-miR-451b, hsa-miR-154-5p, hsa-miR-4286, hsa-miR-4515, hsa-miR-1285-3p, hsa-miR-576-5p, hsa-miR-548az-5p, hsa-miR-4467, hsa-miR-564, hsa-miR-224-5p, hsa-miR-8063, hsa-miR-1296-5p, hsa-miR-204-5p, hsa-miR-3147, hsa-miR-604, hsa-miR-92a-3p, hsa-miR-600, hsa-miR-4425, hsa-miR-6742-5p, hsa-miR-3654, hsa-miR-16-5p, hsa-miR-4690-5p, hsa-miR-3975, hsa-miR-4646-5p, hsa-miR-216a-5p,
hsa-miR-4322, hsa-miR-211-3p, hsa-miR-3140-5p, hsa-miR-7111-3p, hsa-miR-548ab, hsa-miR-2861, hsa-miR-1288-3p, hsa-miR-539-5p, hsa-miR-3175, hsa-miR-181d-5p, hsa-miR-6731-5p, hsa-miR-376c-3p, hsa-miR-548ar-5p, hsa-miR-4704-3p, hsa-miR-6083, hsa-miR-376a-2-5p, hsa-miR-19a-3p, hsa-miR-1261, hsa-miR-637, hsa-miR-513b-5p, hsa-miR-6781-5p, hsa-miR-4675, hsa-miR-98-3p, hsa-miR-5586-3p, hsa-miR-6795-5p,
hsa-miR-6778-3p, hsa-miR-885-5p, hsa-miR-548x-3p, hsa-miR-1252-5p, hsa-miR-4475, hsa-miR-4294, hsa-miR-99b-3p, hsa-miR-552-3p, hsa-miR-6727-3p, hsa-miR-105-5p, hsa-miR-4709-5p, hsa-miR-890, hsa-miR-3913-5p, hsa-miR-523-5p, hsa-miR-3620-5p, hsa-miR-4253, hsa-miR-6857-5p, hsa-miR-4795-3p, hsa-miR-6789-3p, hsa-miR-6775-5p, hsa-miR-6891-5p, hsa-miR-518c-3p, hsa-miR-410-3p, hsa-miR-448, hsa-miR-4510,
hsa-miR-4299, hsa-miR-8070, hsa-miR-18a-5p, hsa-miR-6864-3p, hsa-miR-5694, hsa-miR-4433b-3p, hsa-miR-1323, hsa-miR-3119, hsa-miR-1305, hsa-miR-184, hsa-miR-224-3p, hsa-miR-4314, hsa-miR-4689, hsa-miR-7150, hsa-miR-4763-3p, hsa-miR-5006-5p, hsa-miR-181b-2-3p, hsa-miR-34b-5p, hsa-miR-4254, hsa-miR-4668-5p, hsa-miR-6506-5p, hsa-miR-497-5p, hsa-miR-4492, hsa-miR-939-3p, hsa-miR-3690,
hsa-miR-3122, hsa-miR-145-3p, hsa-miR-4664-3p, hsa-miR-1-5p, hsa-miR-143-5p, hsa-miR-217-5p, hsa-miR-6883-3p, hsa-miR-548z, hsa-miR-3618, hsa-miR-5092, hsa-miR-4723-5p, hsa-miR-500a-3p, hsa-miR-503-5p, hsa-miR-6855-5p, hsa-miR-370-5p, hsa-miR-138-1-3p, hsa-miR-4784, hsa-miR-548j-3p, hsa-miR-181b-3p, hsa-miR-567, hsa-miR-6499-3p, hsa-miR-6766-5p, hsa-miR-6866-5p, hsa-miR-6758-3p, hsa-miR-4679,
hsa-miR-6790-3p, hsa-let-7c-3p, hsa-miR-4789-5p, hsa-miR-642b-3p, hsa-miR-1233-5p, hsa-miR-200b-3p, hsa-miR-3714, hsa-miR-6886-3p, hsa-miR-494-5p, hsa-miR-4659b-3p, hsa-miR-548an, hsa-miR-640, hsa-miR-6127, hsa-miR-520e-3p, hsa-miR-192-5p, hsa-miR-32-5p, hsa-miR-216a-3p, hsa-miR-548y, hsa-miR-1827, hsa-miR-5687, hsa-miR-3124-3p, hsa-miR-6852-5p, hsa-miR-6780a-5p, hsa-miR-378j, hsa-miR-514a-5p,
hsa-miR-4282, hsa-miR-378a-5p, hsa-miR-5684, hsa-miR-301b-3p, hsa-miR-6769a-5p, hsa-miR-519b-3p, hsa-miR-6502-5p, hsa-miR-374b-5p, hsa-miR-582-5p, hsa-miR-1273h-3p, hsa-miR-4655-5p, hsa-miR-4779, hsa-miR-520d-3p, hsa-miR-4706, hsa-miR-3139, hsa-miR-372-3p, hsa-miR-5008-5p, hsa-miR-6787-3p, hsa-miR-4443, hsa-miR-548bb-5p, hsa-miR-4433a-3p, hsa-miR-518e-5p, hsa-miR-182-5p, hsa-miR-4735-5p, hsa-miR-499b-3p,
hsa-miR-215-3p, hsa-miR-519d-3p, hsa-miR-137-3p, hsa-miR-4789-3p, hsa-miR-4743-3p, hsa-miR-6842-5p, hsa-miR-6734-5p, hsa-miR-27a-3p, hsa-miR-548s, hsa-miR-411-3p, hsa-miR-625-5p, hsa-miR-1249-5p, hsa-miR-4270, hsa-miR-7113-5p, hsa-miR-26b-5p, hsa-miR-1304-3p, hsa-miR-4774-5p, hsa-miR-889-3p, hsa-miR-4422, hsa-miR-760, hsa-miR-4491, hsa-miR-7854-3p, hsa-miR-3160-3p, hsa-miR-1207-3p, hsa-miR-1250-3p,
hsa-miR-26a-5p, hsa-miR-34a-5p, hsa-miR-378h, hsa-miR-3680-3p, hsa-miR-10a-5p, hsa-miR-203a-3p, hsa-miR-6814-3p, hsa-miR-148a-5p, hsa-miR-4485-3p, hsa-miR-183-3p, hsa-miR-7-1-3p, hsa-miR-23b-5p, hsa-miR-3919, hsa-miR-3613-5p, hsa-miR-381-3p, hsa-miR-6762-3p, hsa-miR-548q, hsa-miR-24-1-5p, hsa-miR-23a-3p, hsa-miR-30d-5p, hsa-miR-3911, hsa-miR-433-5p, hsa-miR-4691-3p, hsa-miR-4695-5p, hsa-miR-16-2-3p,
hsa-miR-889-5p, hsa-miR-449b-3p, hsa-miR-28-5p, hsa-miR-2276-3p, hsa-miR-196b-5p, hsa-miR-1225-3p, hsa-miR-30c-2-3p, hsa-miR-4279, hsa-miR-3121-5p, hsa-miR-216b-5p, hsa-miR-2115-5p, hsa-miR-4509, hsa-miR-7849-3p, hsa-miR-7159-5p, hsa-miR-342-3p, hsa-miR-769-5p, hsa-miR-1268b, hsa-miR-6809-5p, hsa-miR-519c-5p, hsa-miR-370-3p, hsa-miR-6817-3p, hsa-miR-598-3p, hsa-miR-7851-3p, hsa-miR-664a-3p, hsa-miR-4520-3p,
hsa-miR-4748, hsa-miR-3125, hsa-miR-181a-5p, hsa-miR-6861-3p, hsa-miR-4469, hsa-miR-4692, hsa-miR-548b-3p, hsa-miR-4446-3p, hsa-miR-30a-3p, hsa-miR-4305, hsa-miR-3935, hsa-miR-4747-5p, hsa-miR-141-3p, hsa-miR-6891-3p, hsa-miR-330-5p, hsa-miR-4272, hsa-miR-324-3p, hsa-miR-583, hsa-miR-4999-5p, hsa-miR-5571-5p, hsa-miR-3614-3p, hsa-miR-6830-5p, hsa-miR-6876-5p, hsa-miR-1237-3p, hsa-miR-6881-5p,
hsa-miR-5011-5p, hsa-miR-1537-3p, hsa-miR-17-5p, hsa-miR-20a-3p, hsa-let-7d-5p, hsa-miR-1307-3p, hsa-miR-6769b-5p, hsa-miR-4760-3p, hsa-miR-3661, hsa-miR-4659a-3p, hsa-miR-513a-5p, hsa-miR-501-5p, hsa-miR-3605-5p, hsa-miR-4457, hsa-miR-892c-3p, hsa-miR-4727-5p, hsa-miR-1295b-5p, hsa-miR-4713-3p, hsa-miR-3682-5p, hsa-miR-4797-5p, hsa-miR-4649-3p, hsa-miR-616-5p, hsa-miR-5090, hsa-miR-3133, hsa-miR-519e-5p,
hsa-miR-6840-5p, hsa-miR-3202, hsa-miR-3907, hsa-miR-1245b-3p, hsa-miR-125a-5p, hsa-miR-4317, hsa-miR-432-3p, hsa-miR-934, hsa-miR-498-5p, hsa-miR-3154, hsa-miR-371a-5p, hsa-miR-548av-3p, hsa-miR-3622b-3p, hsa-miR-4738-5p, hsa-miR-6783-5p, hsa-miR-449b-5p, hsa-miR-378i, hsa-miR-1292-5p, hsa-miR-6505-5p, hsa-miR-518a-5p, hsa-miR-6165, hsa-miR-4753-5p, hsa-miR-4680-3p, hsa-miR-6895-3p, hsa-miR-4673,
hsa-miR-7855-5p, hsa-miR-6082, hsa-let-7g-5p, hsa-miR-8055, hsa-miR-548a-3p, hsa-miR-378d, hsa-miR-6849-3p, hsa-miR-6784-5p, hsa-miR-6507-5p, hsa-miR-1289, hsa-miR-1470, hsa-miR-149-3p, hsa-miR-4424, hsa-miR-505-3p, hsa-miR-6847-3p, hsa-miR-6773-5p, hsa-miR-6840-3p, hsa-miR-150-5p, hsa-miR-5197-5p, hsa-miR-8066, hsa-miR-570-3p, hsa-miR-500b-5p, hsa-miR-4800-5p, hsa-miR-4711-3p, hsa-miR-6728-3p,
hsa-miR-6073, hsa-miR-378e, hsa-miR-6875-5p, hsa-miR-4524a-3p, hsa-miR-4650-5p, hsa-miR-592, hsa-miR-3130-5p, hsa-miR-369-3p, hsa-miR-6845-3p, hsa-miR-33a-3p, hsa-miR-6837-5p, hsa-miR-29b-2-5p, hsa-miR-6834-5p, hsa-miR-4420, hsa-miR-4524b-5p, hsa-miR-425-3p, hsa-miR-382-5p, hsa-miR-6859-3p, hsa-miR-3942-5p, hsa-miR-3187-3p, hsa-miR-3190-5p, hsa-miR-374a-5p, hsa-miR-5699-3p, hsa-miR-7162-5p, hsa-miR-579-3p,
hsa-miR-3065-3p, hsa-miR-6511a-5p, hsa-miR-362-5p, hsa-miR-5582-5p, hsa-miR-195-3p, hsa-miR-520d-5p, hsa-miR-4688, hsa-miR-1343-5p, hsa-miR-4517, hsa-miR-1185-1-3p, hsa-miR-374a-3p, hsa-miR-504-5p, hsa-miR-378c, hsa-miR-6086, hsa-miR-99b-5p, hsa-miR-4311, hsa-miR-202-3p, hsa-miR-5001-3p, hsa-miR-4498, hsa-miR-3129-5p, hsa-miR-527, hsa-miR-6074, hsa-miR-548ak, hsa-miR-320b, hsa-miR-936,
hsa-miR-4436b-5p, hsa-miR-5187-3p, hsa-miR-718, hsa-miR-6792-3p, hsa-miR-626, hsa-miR-3924, hsa-miR-1913, hsa-let-7f-2-3p, hsa-miR-3689c, hsa-miR-139-3p, hsa-miR-5692b, hsa-miR-6088, hsa-miR-378f, hsa-miR-96-3p, hsa-miR-484, hsa-miR-4450, hsa-miR-24-2-5p, hsa-miR-6844, hsa-miR-4677-3p, hsa-miR-4755-3p, hsa-miR-6508-5p, hsa-miR-3664-3p, hsa-miR-6892-3p, hsa-miR-374c-5p, hsa-miR-125b-2-3p,
hsa-miR-4456, hsa-miR-1227-5p, hsa-miR-190b-5p, hsa-miR-4535, hsa-miR-3646, hsa-miR-15b-3p, hsa-miR-3689b-3p, hsa-miR-130a-3p, hsa-miR-1225-5p, hsa-miR-3942-3p, hsa-miR-6776-5p, hsa-miR-518f-3p, hsa-miR-196b-3p, hsa-miR-6777-3p, hsa-miR-514b-3p, hsa-miR-548ah-5p, hsa-miR-548f-3p, hsa-miR-6077, hsa-miR-619-5p, hsa-miR-550a-3p, hsa-miR-6879-5p, hsa-miR-7109-3p, hsa-miR-4693-3p, hsa-miR-5680, hsa-miR-1237-5p,
hsa-miR-4641, hsa-miR-1468-3p, hsa-miR-129-2-3p, hsa-miR-6736-5p, hsa-miR-8054, hsa-miR-4481, hsa-miR-31-3p, hsa-miR-6872-3p, hsa-miR-3153, hsa-miR-520f-3p, hsa-miR-766-5p, hsa-miR-4632-3p, hsa-miR-203b-3p, hsa-miR-3925-5p, hsa-miR-6856-3p, hsa-miR-4468, hsa-miR-27b-3p, hsa-miR-548m, hsa-miR-548aq-3p, hsa-miR-3136-3p, hsa-miR-7847-3p, hsa-miR-4749-5p, hsa-miR-195-5p, hsa-miR-365a-5p, hsa-miR-4523,
hsa-miR-3144-3p, hsa-miR-3191-5p, hsa-miR-4430, hsa-miR-1229-3p, hsa-miR-3928-3p, hsa-miR-4438, hsa-miR-193a-5p, hsa-miR-629-3p, hsa-miR-548c-5p, hsa-miR-376a-5p, hsa-miR-218-5p, hsa-miR-6773-3p, hsa-miR-301b-5p, hsa-miR-6754-5p, hsa-miR-8086, hsa-miR-4700-3p, hsa-miR-375-3p, hsa-miR-619-3p, hsa-miR-4473, hsa-miR-6851-5p, hsa-miR-3976, hsa-miR-6131, hsa-miR-873-3p, hsa-miR-6831-5p, hsa-miR-449c-5p,
hsa-miR-3127-5p, hsa-miR-1908-3p, hsa-miR-4421, hsa-miR-766-3p, hsa-miR-526b-3p, hsa-miR-520b-3p, hsa-miR-520g-3p, hsa-miR-6791-5p, hsa-miR-185-3p, hsa-miR-146b-5p, hsa-miR-1255a, hsa-miR-6854-5p, hsa-miR-6871-5p, hsa-miR-466, hsa-miR-663a, hsa-miR-30e-5p, hsa-miR-222-3p, hsa-miR-6788-3p, hsa-miR-4659b-5p, hsa-miR-362-3p, hsa-miR-514a-3p, hsa-miR-4505, hsa-miR-103a-3p, hsa-let-7a-3p, hsa-miR-6741-5p,
hsa-miR-8082, hsa-miR-569, hsa-miR-4428, hsa-miR-5186, hsa-miR-4263, hsa-miR-6848-3p, hsa-miR-6769b-3p, hsa-miR-3135b, hsa-miR-1252-3p, hsa-miR-5010-5p, hsa-miR-4539, hsa-miR-4704-5p, hsa-miR-365b-3p, hsa-miR-3662, hsa-miR-628-5p, hsa-miR-548av-5p, hsa-miR-1912-3p, hsa-miR-6509-5p, hsa-miR-4685-5p, hsa-miR-3650, hsa-miR-597-5p, hsa-miR-7853-5p, hsa-miR-548ap-3p, hsa-miR-4708-5p, hsa-miR-548e-5p

microRNA set: mTOR signaling pathway
